Disease: anterolateral myocardial infarction
Species: Rattus norvegicus
Database: Alliance of Genome Resources disease annotations
Description: MYOCARDIAL INFARCTION in which the anterior wall of the heart is involved. Anterior wall myocardial infarction is often caused by occlusion of the left anterior descending coronary artery. It can be categorized as anteroseptal or anterolateral wall myocardial infarction.
Identifier: DOID:5845
Synonyms: acute anterior wall myocardial infarction; anterior wall myocardial infarction; anterolateral myocardial infarctions
Parent terms: is a myocardial infarction
Evidence codes: IEA electronic annotation

Associated genes (1):
- Edn1 (endothelin 1): marker via orthology, IEA based on EDN1 (Hsa)
